GO term: mitochondrial RNA 3'-end processing
Species: Xenopus tropicalis
Database: Gene Ontology annotations
Description: Any process involved in forming the mature 3' end of an RNA molecule transcribed from a mitochondrial genome; occurs in the mitochondrion.
Identifier: GO:0000965
Parent terms: is a mitochondrial RNA processing; is a RNA 3'-end processing
Child terms with annotated genes: mitochondrial tRNA 3'-end processing (1)
Aspect: biological process
Evidence codes: IBA biological aspect of ancestor

Genes annotated directly (2):
- supv3l1 (Suv3 like RNA helicase): involved in, IBA
- pnpt1 (polyribonucleotide nucleotidyltransferase 1): involved in, IBA

Further genes annotated to more specific terms (1):
trnt1
